Organism: Rattus norvegicus
Source: Gene Ontology annotations
Aspect: biological process
Evidence codes: ISO sequence orthology

Genes annotated directly (2):
- Mapk1 (mitogen activated protein kinase 1): acts upstream of or within, ISO
- Tet2 (tet methylcytosine dioxygenase 2): acts upstream of or within, ISO

GO term: cytosine metabolic process
The chemical reactions and pathways involving cytosine, 4-amino-2-hydroxypyrimidine, a pyrimidine derivative that is one of the five main bases found in nucleic acids; it occurs widely in cytidine derivatives.
Identifier: GO:0019858
Synonyms: cytosine metabolism
Parent terms: is a pyrimidine nucleobase metabolic process
